microRNA set: negative regulation of ATF6-mediated unfolded protein response (GO:1903892)
Species: Homo sapiens
Database: miEAA, GO Annotations indirect mature

microRNAs (26):
hsa-miR-548aq-3p, hsa-miR-4646-3p, hsa-miR-548x-3p, hsa-miR-4433a-5p, hsa-miR-21-5p, hsa-miR-1260b, hsa-miR-211-5p, hsa-miR-1260a, hsa-miR-5582-3p, hsa-miR-1224-3p, hsa-miR-623, hsa-miR-548am-3p, hsa-miR-5006-3p, hsa-miR-548ah-3p, hsa-miR-4433b-5p, hsa-miR-197-3p, hsa-miR-3646, hsa-miR-548j-3p, hsa-miR-6780b-3p, hsa-miR-4780, hsa-miR-204-5p, hsa-miR-548ae-3p, hsa-miR-7-5p, hsa-miR-4755-5p, hsa-miR-3662,
hsa-miR-548aj-3p
